Organism: Homo sapiens
Source: miEAA, GO Annotations indirect mature

microRNAs (4):
hsa-miR-149-5p, hsa-miR-4668-5p, hsa-miR-92b-3p, hsa-miR-93-3p

microRNA set: carbon catabolite regulation of transcription (GO:0045990)
